# dUMP kinase activity

Organism: Caenorhabditis elegans
Source: Gene Ontology annotations
Aspect: molecular function
Evidence codes: IBA biological aspect of ancestor

Catalysis of the reaction: ATP + dUMP = ADP + dUDP.

Genes annotated directly (1):
- dtmk-1 (Thymidylate kinase): enables, IBA

Identifier: GO:0120136
Synonyms: ATP:dUMP phosphotransferase activity; deoxyuridine monophosphate kinase activity; dUMP-kinase activity
Parent terms: is a deoxynucleoside phosphate kinase activity, ATP as phosphate donor
